bHLH transcription factor binding
Homo sapiens, Harmonizome dataset GO Molecular Function Annotations 2025

Interacting selectively and non-covalently with any of the basic Helix-Loop-Helix (bHLH) superfamily of transcription factors, important regulatory components in transcriptional networks of many developmental pathways. (Gene Ontology, GO_0043425)

Link: http://amigo.geneontology.org/amigo/term/GO:0043425
Set type: molecular function
Association: gene-molecular function associations from curated gene annotations
Measurement: association by literature curation

Genes (23):
- DAND5 (DAN domain BMP antagonist family member 5)
- FIGLA (folliculogenesis specific bHLH transcription factor)
- MAP3K10 (mitogen-activated protein kinase kinase kinase 10)
- SIRT1 (sirtuin 1)
- TCF12 (transcription factor 12)
- FOXH1 (forkhead box H1)
- BHLHE40 (basic helix-loop-helix family member e40)
- USF2 (upstream transcription factor 2, c-fos interacting)
- LMO2 (LIM domain only 2)
- TWIST1 (twist family bHLH transcription factor 1)
- PSMD9 (proteasome 26S subunit, non-ATPase 9)
- TCF7L1 (transcription factor 7 like 1)
- KDM1A (lysine demethylase 1A)
- CREBBP (CREB binding lysine acetyltransferase)
- SMAD3 (SMAD family member 3)
- TCF21 (transcription factor 21)
- USF1 (upstream transcription factor 1)
- ASCL1 (achaete-scute family bHLH transcription factor 1)
- ISL1 (ISL LIM homeobox 1)
- HAND1 (heart and neural crest derivatives expressed 1)
- BHLHE41 (basic helix-loop-helix family member e41)
- FHL2 (four and a half LIM domains 2)
- SCX (scleraxis bHLH transcription factor)
